Organism: Mus musculus
Source: Alliance of Genome Resources curated wild-type expression
Aspect: anatomical structure

Genes expressed here (13):
- Adam11 (a disintegrin and metallopeptidase domain 11): (TS28, RNA in situ) PMID:12088751
- Cul5 (cullin 5): (TS28, knock-in reporter) PMID:30269386; (TS27, knock-in reporter) PMID:30269386
- Elmo1 (engulfment and cell motility 1): (TS28, RNA in situ) PMID:31521773
- Elmo2 (engulfment and cell motility 2): (TS28, RNA in situ) PMID:31521773
- Elmo3 (engulfment and cell motility 3): (TS28, RNA in situ) PMID:31521773
- Epha5 (Eph receptor A5): (TS28, knock-in reporter) PMID:19326470; (TS27, knock-in reporter) PMID:19326470; 1 more
- Lingo1 (leucine rich repeat and Ig domain containing 1): (TS28, immunohistochemistry) PMID:18186492; (TS27, immunohistochemistry) PMID:18186492
- Lsamp (limbic system-associated membrane protein): (TS28, RNA in situ) PMID:9221918
- Nrp2 (neuropilin 2): (TS27, RNA in situ) PMID:9331348
- Prmt8 (protein arginine N-methyltransferase 8): (TS28, RNA in situ) PMID:17512914
- Slc29a4 (solute carrier family 29 (nucleoside transporters), member 4): (TS28, immunohistochemistry) PMID:17408864; (TS28, RNA in situ) PMID:17408864
- Tbr1 (T-box brain transcription factor 1): (TS28, RNA in situ) PMID:7619531
- Tnk2 (tyrosine kinase, non-receptor, 2): (TS27, RNA in situ) PMID:16750431; (TS28, RNA in situ) PMID:16750431

Structure: taenia tecta
Identifier: EMAPA:35847
Parent terms: part of main olfactory bulb
